GO term: L-alanine:oxo-acid transaminase activity
Species: Homo sapiens
Database: Gene Ontology annotations
Description: Catalysis of the reaction: L-alanine + a 2-oxocarboxylate = an L-alpha-amino acid + pyruvate.
Identifier: GO:0047635
Synonyms: alanine-oxo-acid aminotransferase activity
Parent terms: is a amino acid transaminase activity
Child terms with annotated genes: L-alanine:2-oxoglutarate transaminase activity (2); L-serine:pyruvate transaminase activity (1); L-alanine:glyoxylate transaminase activity (3)
Aspect: molecular function
Evidence codes: IEA electronic annotation

Genes annotated directly (2):
- AGXT (alanine--glyoxylate aminotransferase): enables, IEA
- AGXT2 (alanine--glyoxylate aminotransferase 2): enables, IEA

Further genes annotated to more specific terms (3):
GPT, GPT2, MGAT4A
